Cell type: Th2 cells
Species: Homo sapiens
Database: xCell

Signature 1 from IRIS (8):
BAG2, CEP55, CXCR6, GZMK, IL13, IL5, MAD2L1, RRM2

Signature 2 from IRIS (9):
- IL13 (interleukin 13)
- CEP55 (centrosomal protein 55)
- CXCR6 (C-X-C motif chemokine receptor 6)
- MAD2L1 (mitotic arrest deficient 2 like 1)
- IL5 (interleukin 5)
- BAG2 (BAG cochaperone 2)
- NPHP4 (nephrocystin 4)
- NUP37 (nucleoporin 37)
- RRAS2 (RAS related 2)

Signature 3 from IRIS (16):
BAG2, CDK2AP1, CXCR6, GPR15, GZMA, IL13, IL5, NPHP4, RAD50, RGS9, RNF34, SLC25A44, SMAD2, THADA, TMEM39B, UBAP2
